E2 ubiquitin-conjugating enzyme T (UBE2T)
Therapeutic Target Database, clinical trial target

Gene: UBE2T
Synonyms: Ubiquitin-protein ligase T; Ubiquitin carrier protein T; Cell proliferation-inducing gene 50 protein
Class: Ubiquitin-conjugating enzyme family
EC number: EC 2.3.2.23
Function: Accepts ubiquitin from the E1 complex and catalyzes its covalent attachment to other proteins. Catalyzes monoubiquitination. Involved in mitomycin-C (MMC)-induced DNA repair. Acts as a specific E2 ubiquitin-conjugating enzyme for the Fanconi anemia complex by associating with E3 ubiquitin-protein ligase FANCL and catalyzing monoubiquitination of FANCD2, a key step in the DNA damage pathway (PubMed:16916645, PubMed:17938197, PubMed:19111657, PubMed:19589784, PubMed:28437106). Also mediates monoubiquitination of FANCL and FANCI (PubMed:16916645, PubMed:17938197, PubMed:19111657, PubMed:19589784). May contribute to ubiquitination and degradation of BRCA1 (PubMed:19887602). In vitro able to promote polyubiquitination using all 7 ubiquitin Lys residues, but may prefer 'Lys-11'-, 'Lys-27'-, 'Lys-48'- and 'Lys-63'-linked polyubiquitination (PubMed:20061386).

Drugs by highest clinical status
Phase 2: MK-2206 (inhibitor)
